# choline degradation

Organism: Homo sapiens
Source: Biocyc, Enrichment Map gene sets

Genes (2):
- ALDH7A1 (aldehyde dehydrogenase 7 family member A1)
- CHDH (choline dehydrogenase)

Identifier: CHOLINE-BETAINE-ANA-PWY
